KRT28 (Homo sapiens): relations recorded in MSigDB transcription factor motif sets

KRT28 has its expression controlled by HOXA4; PITX2; POU1F1; POU3F2; POU6F1.